Organism: Homo sapiens
Source: UniBind robust binding sites (part 3 of 5)
Method: ChIP-seq peaks with a well-placed motif match, within 1000 bases of a transcription start site; from most of the collection's experiments

Genes with a site, most supported first, continued:
ENSG00000277108, SNORD49A, LRRC75A, LOC124903940, ZNF287, LINC03227, LINC02090, ENSG00000278864, AC055811.1, PLD6, COPS3, ENSG00000290056, PEMT, AC020558.1, ENSG00000274836, RAI1, ENSG00000280198, GID4, ATPAF2, MIEF2, EVPLL, PRPSAP2, ENSG00000289213, AC107982.2, LOC124904114,
SACK1G, EPN2-AS1, B9D1, AC124066.1, MAPK7, RPL17P43, SLC47A1, ALDH3A2, AC115989.1, ENSG00000230607, ULK2, AC015726.2, AKAP10, SPECC1, AC087393.2, USP22, DHRS7B, TMEM11, TMEM11-DT, MAP2K3, AC233702.7, LOC124903956, WSB1, MIR4522, LINC03146,
KSR1, LGALS9, LYRM9, ENSG00000266202, ENSG00000288923, AC061975.1, ENSG00000264029, TMEM97, H3P41, RPS7P1, UNC119, PIGS, ALDOC, SPAG5, ENSG00000227543, BLTP2, SUPT6H, SDF2, PROCA1, RPL23A, SNORD42B, TLCD1, NEK8, AC010761.6, ERAL1,
FAM222B, FLOT2, AC024267.6, LOC101927018, PHF12, PIPOX, MYO18A, NUFIP2, TAOK1, AC068025.1, MIR4523, GIT1, SSH2, AC023389.1, EFCAB5, SLC6A4, SNORD63, BLMH, CPD, AC011840.3, ENSG00000279431, ENSG00000290928, CRLF3, ATAD5, ADAP2,
AC138207.9, RNF135, AC138207.4, ENSG00000264148, ENSG00000266865, LOC107984974, MIR4733HG, AC079915.1, EVI2B, NF1, ENSG00000265118, EVI2A, RN7SL79P, AC007923.4, RHOT1, LNCMB1, RHBDL3, AC005899.3, C17orf75, ZNF207, MIR632, AC079336.1, AC079336.4, ENSG00000279781, MYO1D,
MYO1D-DT, SPACA3, CCT6B, ZNF830, RFFL, AC004223.2, NLE1, SLFN5, AC022916.1, ENSG00000289211, AC022706.1, SLFN11, SLFN13, SLFN12L, AC015911.3, AC015911.2, ENSG00000267321, PEX12, TAF15, AC015849.2, CCL5, RDM1, CCL3-AS1, CCL3, CCL4,
CCL3L3, CCL4L2, PIGW, MYO19, GGNBP2, MRM1, ENSG00000275613, DUSP14, ENSG00000289110, YWHAEP7, MRPL45, GPR179, MIR4734, LOC105371762, ENSG00000279119, PSMB3, RPL23, SNORA21, LASP1, LASP1NB, RDM1P5, PLXDC1, RPL19, CDK12, STARD3,
ERBB2, PGAP3, GRB7, IKZF3, ZPBP2, GSDMB, ORMDL3, ENSG00000265799, RAPGEFL1, CDC6, RARA, ENSG00000287644, TOP2A, LOC105371773, CCR7, SMARCE1, AC073508.3, ENSG00000291165, KRT10-AS1, ENSG00000278954, CNP, NKIRAS2, DNAJC7, DHX58, KCNH4,
AC099811.1, STAT5B, STAT5A, ATP6V0A1, NAGLU, ENSG00000266929, HSD17B1-AS1, COASY, PSMC3IP, AC067852.5, TUBG1, RETREG3, HMGB3P27, ATP5MGP7, PLEKHH3, AC100793.2, CNTNAP1, CCR10, COA3, AARSD1, IFI35, RND2, BRCA1, NBR2, NBR1,
ENSG00000267002, ENSG00000267340, TMEM106A, LINC00910, RNU2-4P, ENSG00000288909, ARL4D, DHX8, MEOX1, FAM215A, ENSG00000261514, G6PC3, ATXN7L3, ATXN7L3-AS1, UBTF, AC003102.1, ENSG00000288877, SLC25A39, LOC124904009, RN7SL258P, GPATCH8, FZD2, CCDC43, ENSG00000279879, GJC1,
KIF18B, ENSG00000267334, NMT1, DCAKD, PLCD3, ACBD4, HEXIM1, AC142472.1, HEXIM2, ENSG00000224505, FMNL1, ENSG00000267121, SPATA32, ENSG00000267278, MAP3K14, ARHGAP27, AC091132.2, PLEKHM1, ENSG00000291175, MAPT, CR936218.1, KANSL1, KANSL1-AS1, GOSR2, ENSG00000261886,
ENSG00000262633, RPRML, ENSG00000291209, ENSG00000262879, AC068234.3, ENSG00000263293, EFCAB13, KPNB1, KPNB1-DT, TBKBP1, TBX21, SCRN2, PNPO, ENSG00000234494, NFE2L1, NFE2L1-DT, CBX1, SKAP1, HOXB4, HOXB3, AC103702.1, MIR196A1, TTLL6, CALCOCO2, SNF8,
ENSG00000289021, ENSG00000251550, RNU6-826P, ABI3, GNGT2, FLJ40194, ZNF652, ZNF652-AS1, NGFR, AC006487.2, SLC35B1, AC015795.1, FAM117A, KAT7, ENSG00000249176, DLX4, PDK2, AC002401.4, PPP1R9B, H1-9P, COL1A1, TMEM92, LRRC59, RSAD1, LOC101927253,
ANKRD40, TOB1, TOB1-AS1, AC005920.4, SPAG9, NME2, MBTD1, UTP18, COX11, STXBP4, AC090618.1, NOG, TRIM25, AC015912.3, SCPEP1, RNF126P1, MSI2, LOC101927557, CCDC182, MRPS23, CUEDC1, AC015813.4, VEZF1, ENSG00000280233, AC015813.1,
SRSF1, ENSG00000286788, MIR142, MIR4736, TSPOAP1-AS1, SUPT4H1, RNF43, ENSG00000285897, MTMR4, ENSG00000289147, LOC124904154, ENSG00000290039, RNU1-108P, ENSG00000266561, RNU1-52P, RNVU1-34, RAD51C, TEX14, IGBP1C, TRIM37, LOC124904039, SKA2, PRR11, GDPD1, YPEL2,
ENSG00000278863, CLTC, AC091271.1, MIR21, TUBD1, RPS6KB1, RNFT1, RNFT1-DT, WFDC21P, ENSG00000280852, H3P42, USP32, BRIP1, INTS2, MED13, TANC2, CYB561, TACO1, MAP3K3, LIMD2, ENSG00000279369, CCDC47, DDX42, PSMC5, FTSJ3,
TCAM1P, GH2, GH1, ICAM2, SNORD104, SNHG25, SNORA50C, ENSG00000281311, MILR1, POLG2, DDX5, CEP95, ARHGAP27P1-BPTFP1-KPNA2P3, MIR6080, AMZ2P1, GNA13, RGS9, CEP112, PRKCA, RN7SL735P, CACNG1, HELZ, ENSG00000266473, PSMD12, PITPNC1,
NOL11, RPL17P41, C17orf58, ENSG00000267472, AMZ2, SLC16A6, ARSG, WIPI1, PRKAR1A, ABCA10, ABCA5, MAP2K6, ENSG00000267653, AC011990.1, ENSG00000228639, LINC01152, SOX9-AS1, ENSG00000227036, AC007639.1, SSTR2, ENSG00000264860, VCF1, MTNAP1, RPL38, TTYH2,
MGC16275, DNAI2, GPRC5C, CD300A, LOC107985074, CD300LD, AC064805.1, USH1G, OTOP2, CDR2L, KCTD2, SLC16A5, NT5C, ENSG00000279035, JPT1, SUMO2, MRPS7, GGA3, MIF4GD, MIF4GD-DT, ENSG00000228007, GRB2, GALK1, H3-3B, UNK,
MIR4738, UNC13D, TRIM47, TRIM65, AC087289.2, MRPL38, CDK3, SRP68, UBALD2, PRPSAP1, SPHK1, SNORD1B, SNORD1A, ST6GALNAC2, LOC105274304, JMJD6, METTL23, MFSD11, MIR636, SRSF2, MGAT5B, LOC105371899, ENSG00000280122, SEC14L1, SNHG20,
SCARNA16, MIR6516, SEPTIN9, SEPTIN9-DT, AC111182.2, LOC112268198, TNRC6C, TMC6, TMC8, TK1, AFMID, BIRC5, TMEM235, SCAT1, RNU6-638P, CYTH1, USP36, CANT1, RBFOX3, CBX2, AC100791.2, CBX4, TBC1D16, GAA, SLC26A11,
SGSH, RNF213, AC120024.1, ENSG00000290024, LOC124904076, CHMP6, ENSG00000280351, BAIAP2, BAIAP2-DT, AC027601.3, AC110285.5, PDE6G, AC139530.1, ENSG00000262660, MRPL12, AC145207.2, ARHGDIA, ANAPC11, ALYREF, ENSG00000263585, NOTUM, LRRC45, CENPX, DUS1L, FASN,
CCDC57, AC132872.2, AC132872.1, LINC01970, AC132938.2, CYBC1, NARF, NARF-AS2, AC124283.1, MIR4525, TBCD, AC130371.1, METRNL, THOC1, ENSG00000263884, AP001178.3, ENSG00000176912, ENOSF1, YES1, AP000894.4, NDC80, METTL4, SMCHD1, CBX3P2, ENSG00000264186,
LPIN2, RNU7-25P, MYL12A, AP005329.3, MYL12B, MYL12-AS1, TGIF1, ENSG00000177337, ENSG00000262001, ZBTB14, AP001496.1, L3MBTL4-AS1, L3MBTL4, AP005899.2, AP005899.1, TWSG1, TWSG1-DT, AP001033.3, RALBP1, ENSG00000266891, VAPA, NAPG, AP001180.2, AP005120.1, ENSG00000263682,
CHMP1B, ENSG00000267165, MPPE1, AP001269.4, IMPA2, AP005264.4, CEP76, PSMG2, AP005482.2, PTPN2, ENSG00000266969, ENSG00000267239, LDLRAD4, AP005131.2, RNMT, MIMS1, MC5R, RNU6-316P, ROCK1, ESCO1, ABHD3, MIB1, RBBP8, AC090912.1, MIR4741,
CABLES1, AC011731.1, RMC1, NPC1, ANKRD29, RPS10P27, RPL23AP77, LINC02958, TTC39C, TTC39C-AS1, ENSG00000279332, CABYR, IMPACT, SS18, TAF4B, KCTD1, AC090206.1, AQP4-AS1, ENSG00000265888, DSC2, DSG2, B4GALT6, AC017100.1, TRAPPC8, AC009831.1,
RNF125, ENSG00000263917, AC009831.3, NOL4, AC104985.1, ENSG00000280406, DTNA, ZNF397, AC011815.2, ZNF24, ZNF396, ENSG00000267583, INO80C, ENSG00000267140, ENSG00000289891, GALNT1, RMP24, ENSG00000278986, ELP2, SLC39A6, ENSG00000288917, ENSG00000225253, ENSG00000267337, SETBP1, LOC100422497,
PSTPIP2, ATP5F1A, HAUS1, ARK2N, PIAS2, KATNAL2, SMAD2, ZBTB7C, CTIF, ENSG00000278983, ENSG00000267764, SMAD7, DYM, ENSG00000202093, ACAA2, SCARNA17, ENSG00000252139, ENSG00000267322, ENSG00000267591, CXXC1, SKA1, ME2, SMAD4, ENSG00000289868, MEX3C,
ENSG00000280098, LINC01919, SNORA37, MBD2, POLI, ENSG00000277324, C18orf54, STARD6, TCF4, LINC01416, AC009271.1, TXNL1, FECH, NARS1, ATP8B1-AS1, RNU6-742P, ENSG00000231544, NEDD4L, LOC105372143, AC105105.1, ALPK2-AS1, ALPK2, AC104365.3, LINC01926, LOC124900406,
ZNF532, SEC11C, LMAN1, PMAIP1, PLEKHB2P1, RELCH, PIGN, TNFRSF11A, ENSG00000267487, AC064801.1, PHLPP1, AC022726.1, BCL2, KDSR, KDSR-DT, VPS4B, ENSG00000289724, HMSD, SERPINB8, LOC105372165, TMX3, AC040896.1, CD226, RTTN, LOC105372180,
SOCS6, AC090415.2, CBLN2, LOC124904358, TIMM21, FBXO15, ENSG00000235297, CNDP2, CNDP1, ZNF407, ZNF407-AS1, AC015819.2, AC012101.1, ENSG00000280205, ZNF516, ZNF516-DT, ENSG00000266256, ZNF236, ZNF236-DT, ENSG00000266844, MBP, ATP9B, AC125437.3, NFATC1, CTDP1,
CTDP1-DT, AC068473.5, KCNG2, AC114341.2, HSBP1L1, TXNL4A, RBFA, AC090360.1, ADNP2, MIER2, MADCAM1, TPGS1, ENSG00000266933, BSG, ENSG00000267751, ENSG00000267036, POLRMT, AC004449.1, FSTL3, ARID3A, GRIN3B, TMEM259, RNU6-2, ENSG00000279753, ABCA7,
ARHGAP45, SBNO2, STK11, MIDN, ENSG00000288704, CIRBP, FAM174C, PWWP3A, NDUFS7, C19orf25, PCSK4, REEP6, RN7SL477P, AC005256.1, ABHD17A, CSNK1G2, AC005306.1, BTBD2, MKNK2, IZUMO4, MOB3A, MIR1227, OAZ1, ENSG00000273734, PEAK3,
GADD45B, RNU6-993P, ENSG00000105694, RN7SL121P, AC092068.2, AC092068.1, MIR7850, ZNF554, AC119403.1, ENSG00000288906, TLE5, GNA11, GNA15, NCLN, CELF5, SMIM24, DOHH, FZR1, MFSD12, AC005786.2, APBA3, MRPL54, MATK, ZFR2, EEF2,
ZBTB7A, CREB3L3, MPND, AC011498.3, UBXN6, AC011498.1, HDGFL2, SEMA6B, DPP9, ENSG00000290068, TICAM1, ENSG00000267484, PLIN3, UHRF1, KDM4B, SAFB2, SAFB, RPL36, HSD11B1L, MICOS13, DUS3L, NDUFA11, ENSG00000267740, VMAC, ENSG00000267314,
MLLT1, GTF2F1, ENSG00000214347, MIR6790, KHSRP, SLC25A23, DENND1C, ENSG00000268742, CD70, TNFSF14, C3, GPR108, MIR6791, TRIP10, SH2D3A, VAV1, ENSG00000290427, ZNF557, MBD3L3, ARHGEF18, PNPLA6, MCEMP1, TRAPPC5, FCER2, MAP2K7,
AC010336.1, TIMM44, AC010336.8, ELAVL1, ENSG00000289255, CCL25, AC022146.2, RAB11B, MIR4999, RAB11B-AS1, ADAMTS10, NFILZ, ZNF558, MBD3L1, AC008734.2, ZNF317, ZNF559, ZNF559-ZNF177, ZNF266, ENSG00000287275, ZNF121, ZNF561, ZNF561-AS1, ZNF562, ENSG00000266950,
FBXL12, UBL5, ANGPTL6, P2RY11, EIF3G, MIR4322, S1PR2, MRPL4, AC011511.3, ICAM1, ICAM4, ENSG00000167807, FDX2, RAVER1, AC114271.1, ICAM3, CDC37, MIR1181, PDE4A, RNU7-140P, MIR1238, KRI1, CDKN2D, ILF3, ILF3-DT,
QTRT1, TMED1, C19orf38, AC011472.3, ENSG00000267174, RAB3D, TMEM205, CCDC159, PLPPR2, SWSAP1, AC024575.1, MIR7974, ELOF1, ACP5, ZNF627, ZNF441, AC008543.4, ZNF439, ZNF69, ZNF763, ZNF433-AS1, ENSG00000286098, ENSG00000257355, ZNF878, ENSG00000214189,
ENSG00000290812, ZNF20, ENSG00000213297, ZNF625, ZNF136, ZNF442, ZNF799, ENSG00000268744, ZNF443, ENSG00000268870, ENSG00000196826, ZNF564, ENSG00000230310, MAN2B1, WDR83, TNPO2, AC018761.3, MIR5684, AC018761.2, FARSA, CALR, RAD23A, TRMT1, STX10, IER2,
AC011446.3, ENSG00000267598, YJU2B, MRI1, MIR27A, MIR23A, MIR24-2, DCAF15, IL27RA, AC022098.2, MISP3, ASF1B, ADGRL1-AS1, ADGRE5, AC008569.1, PKN1, DNAJB1, TECR, MIR639, ADGRE3, ZNF333, ADGRE2, SLC1A6, HACL2, BRD4,
AKAP8, AC005785.1, AKAP8L, WIZ, MIR1470, CYP4F3, CYP4F12, CLEC4OP, ENSG00000288618, TPM4, AC008894.1, ENSG00000269243, HSH2D, CIB3, ENSG00000289333, ENSG00000290070, ENSG00000279748, AC008764.7, MED26, ENSG00000141979, TMEM38A, SIN3B, F2RL3, MYO9B, HAUS8,
AC020913.1, USE1, NR2F6, MRPL34, DDA1, ANO8, GTPBP3, BST2, BISPR, TMEM221, NIBAN3, ENSG00000279300, MAP1S, FCHO1, RPL18A, CCDC124, KCNN1, ARRDC2, MAST3, IL12RB1, IFI30, RAB3A, AC005759.1, PDE4C, IQCN,
JUND, MIR3188, LSM4, PGPEP1, GDF15, LRRC25, AC010335.1, ELL, FKBP8, KXD1, UBA52, REX1BD, TMEM59L, UPF1, HOMER3, ENSG00000269019, SUGP2, ARMC6, SLC25A42, ENSG00000064489, RFXANK, ENSG00000213999, BORCS8, NR2C2AP, CILP2,
LPAR2, GMIP, ZNF101, ENSG00000266904, ZNF56P, ZNF506, ENSG00000267581, ZNF93, BNIP3P23, ZNF737, ZNF85, ZNF714, ZNF738, ZNF493, ZNF100, ZNF43, ZNF91, ZNF675, ZNF254, AC092279.1, LINC00662, LINC02987, ENSG00000266906, PLEKHF1, C19orf12,
ENSG00000289030, URI1, AC008507.2, ENSG00000267760, PDCD5, ANKRD27, RGS9BP, NUDT19, ENSG00000267475, ENSG00000290058, AC008805.2, AC008738.1, ENSG00000289378, ENSG00000267714, LSM14A, UBA2, LOC124904695, ZNF302, SCGB2B2, ENSG00000279329, ZNF181, AC020910.5, ZNF599, ZNF30, ENSG00000270876,
GRAMD1A, ENSG00000269303, LSR, USF2, HAMP, MIR5196, RN7SL491P, ENSG00000288731, ENSG00000289246, DMKN, TMEM147, TMEM147-AS1, LINC01766, RBM42, COX6B1, ENSG00000226510, ZBTB32, IGFLR1, HSPB6, PROSER3, RN7SL402P, HCST, NFKBID, SDHAF1, WDR62,
THAP8, ENSG00000280023, TBCB, POLR2I, ENSG00000279504, CAPNS1, ZNF146, ZNF565, ZNF566, ZNF566-AS1, AC092295.1, ZNF260, ZNF529, ZNF529-AS1, ZNF382, ZNF461, AC074138.1, ZNF567, ENSG00000225975, ZNF850, ZNF850-DT, ZNF790, ZNF345, ENSG00000291239, ZNF829,
ZNF568, ZNF420, AC010632.1, ZNF585A, ZNF585B, ZNF875, ZNF527, ZNF570, ZNF569, ZNF540, ZNF571, ZFP30, ZNF781, ZNF573, ENSG00000267422, AC008395.1, DPF1, SPINT2, TSLIG3C, RASGRP4, MAP4K1, EIF3K, ACTN4, ENSG00000267375, ECH1,
HNRNPL, ENSG00000269547, FBXO17, LRFN1, GMFG, ENSG00000290031, ZFP36, MIR4530, PLEKHG2, RPS16, EID2, ENSG00000269588, ENSG00000269188, LGALS17A, ENSG00000268088, LGALS14, ENSG00000278813, CLC, LEUTX, DYRK1B, ENSG00000291312, ZNF546, ZNF780B, ZNF780A, AC005614.1,
ENSG00000269749, AC118344.1, AKT2, ENSG00000279759, PLD3, SERTAD1, AC010271.2, BLVRB, SPTBN4, SHKBP1, NUMBL, ITPKC, COQ8B, SNRPA, ACTMAP, MIA, RAB4B, ENSG00000171570, HNRNPUL1, CCDC97, LOC105372401, TGFB1, TMEM91, B9D2, ENSG00000255730,
EXOSC5, BCKDHA, DMAC2, ENSG00000269800, AC243960.3, ENSG00000289298, LINC01480, CEACAM21, AC243960.1, RPS19, CD79A, ARHGEF1, RABAC1, GRIK5, ZNF574, ENSG00000289115, POU2F2, ENSG00000254887, GSK3A, ENSG00000279539, CIC, PAFAH1B3, PRR19, MEGF8, ENSG00000213904,
ZNF428, KCNN4, ZNF283, ZNF221, ZNF155, ZNF230, ZNF230-DT, ZNF222, ENSG00000267022, ENSG00000267144, ZNF224, ZNF225-AS1, ZNF225, ZNF226, AC138470.2, ZNF235, ENSG00000267188, ZNF229, ZNF180, ENSG00000288773, BCL3, TOMM40, ENSG00000267282, APOE, ZNF296,
GEMIN7, ENSG00000267348, PPP1R37, AC005757.1, PPP1R13L, POLR1G, ERCC1, FOSB, VASP, EML2-AS1, EML2, QPCTL, SNRPD2, ENSG00000279407, SIX5, DMWD, RSPH6A, PNMA8C, AC093503.2, ENSG00000279161, DACT3, PRKD2, STRN4, FKRP, SLC1A5,
AC008622.2, ZC3H4, SAE1, MIR3190, MIR3191, BBC3, LOC124904731, CCDC9, AC008532.1, INAFM1, C5AR1, DHX34, ENSG00000288827, KPTN, ENSG00000268061, NAPA, PLA2G4C, CARD8, CARD8-AS1, ZNF114, ENSG00000268186, ODAD1, SYNGR4, TMEM143, KDELR1,
ENSG00000268465, CYTH2, LOC105372430, LMTK3, AC008403.3, SACK1E, SPHK2, RPL18, DBP, SEC1P, BCAT2, HSD17B14, PPP1R15A, NUCB1, NUCB1-AS1, BAX, FTL, GYS1, RUVBL2, SAXO3, NTF4, SNRNP70, CD37, AC011450.1, TEAD2,
DKKL1, PTH2, GFY, PIH1D1, ALDH16A1, RPL13A, MIR150, FCGRT, RCN3, SCAF1, BCL2L12, IRF3, PRMT1, ADM5, FUZ, MED25, AKT1S1, TBC1D17, IL4I1, ATF5, NUP62, MIR4751, VRK3, ZNF473, KCNC3,
NAPSB, NR1H2, NAPSA, POLD1, ENSG00000142539, SPIB, MYBPC2, ENSG00000268518, SHANK1, SMIM47, AC010325.2, KLKP1, CTU1, SIGLEC17P, LOC100133225, MIR8074, SIGLECL1, ENSG00000269021, AC008750.4, ENSG00000269403, CLDND2, NKG7, LIM2, ENSG00000268889, SIGLEC10,
ENSG00000269181, SIGLEC6, ENSG00000268267, ZNF175, ENSG00000289967, AC018755.1, ENSG00000269388, RPL9P33, ZNF649, ZNF613, ZNF615, ZNF614, ZNF432, AC011468.5, PPP2R1A, ENSG00000268015, ZNF766, ZNF480, AC010320.3, ZNF610, ZNF880, ZNF701, ZNF83, LOC122539214, ZNF320,
ZNF160, ZNF665, ENSG00000291131, ZNF331, NDUFA3, OSCAR, LENG1, TMC4, MBOAT7, TSEN34, RPS9, AC245052.1, ENSG00000224579, ENSG00000249189, LAIR1, ENSG00000213016, KIR3DX1, ENSG00000235181, LILRA2, LILRB1, ENSG00000224730, MIR8061, LILRB4, LILRP2, NCR1,
ENSG00000275012, ENSG00000267265, RDH13, PPP1R12C, AC010327.8, ENSG00000267507, AC010327.5, AC010327.7, HSPBP1, BRSK1, TMEM150B, KMT5C, AC020922.4, RPL28, UBE2S, ENSG00000279063, ZNF628, ENSG00000269859, SBK2, ZNF865, ZNF581, ZNF580, CCDC106, LINC01864, ZNF444,
AC006116.5, ZSCAN5A, ZSCAN5A-AS1, ZNF582, ZNF582-DT, ZNF583, ZNF264, ZNF805, ZNF460, ZNF460-AS1, ENSG00000268205, ZNF547, TRAPPC2B, ENSG00000268133, ZNF548, ENSG00000269533, ENSG00000268533, ZNF773, ZNF550, ZIK1, ZNF211, ZNF671, ZNF776, ENSG00000268750, ZNF587B,
ZNF814, ZNF418, LOC124904784, ZNF274, ZNF544, ENSG00000283515, ZNF8-ERVK3-1, ZNF8-DT, ZNF8, ZNF497, ENSG00000268230, ENSG00000269054, ENSG00000252211, ZNF837, RPS5, MIR4754, RNF225, ZNF584, ENSG00000232098, ZNF132, ENSG00000269473, ZNF324B, ZNF446, AC012313.7, ZBTB45,
TRIM28, RN7SL525P, UBE2M, ENSG00000267858, MZF1, RPL23AP79, SH3YL1, ENSG00000233684, TMEM18, TMEM18-DT, ENSG00000280360, AC092159.3, AC011995.1, EIPR1, RNASEH1, RNASEH1-DT, ENSG00000286905, RPS7, LOC124907726, ENSG00000289136, ALLC, AC017053.1, ENSG00000230515, LINC01871, ENSG00000290050,
ENSG00000235665, ENSG00000236790, AC092617.1, ENSG00000236008, ID2, KIDINS220, ITGB1BP1, IAH1, ADAM17, ENSG00000271855, YWHAQ, TAF1B, CYS1, AC104794.2, RRM2, HPCAL1, LOC101929691, ATP6V1C2, PDIA6, SLC66A3, ROCK2, LOC100506405, LPIN1, LOC105373432, CYRIA,
AC008164.1, VSNL1, SMC6, GEN1, RDH14, TTC32, ENSG00000271991, WDR35, WDR35-DT, LAPTM4A, ENSG00000223734, PUM2, HS1BP3, AC009411.1, ATAD2B, UBXN2A, MFSD2B, WDCP, FKBP1B, PFN4, FAM228B, ENSG00000276087, ENSG00000232963, CENPO, PTRHD1,
AC012073.1, ADCY3, ENSG00000224220, ASXL2, RAB10, HADHA, HADHB, SELENOI, ADGRF3, CIMIP2C, AGBL5-AS1, AGBL5, SLC5A6, ATRAID, MPV17, GTF3C2, GTF3C2-AS2, EIF2B4, SNX17, PPM1G, IFT172, ZNF512, ENSG00000259080, CCDC121, GPN1,
MRPL33, BABAM2, RBKS, ENSG00000270846, ENSG00000277035, FOSL2, PPP1CB, LOC100505774, TRMT61B, SNORD53, PCARE, CLIP4, YPEL5, ENSG00000231712, LBH, LCLAT1, CAPN14, EHD3, XDH, MEMO1, SPAST, SLC30A6, SLC30A6-DT, ENSG00000229816, NLRC4,
LINC00486, LTBP1, ENSG00000223951, RASGRP3, ENSG00000119812, AC007378.1, HEATR5B, GPATCH11, SULT6B1, CEBPZOS, NDUFAF7, CEBPZ, QPCT, LINC03063, ENSG00000290100, CDC42EP3, PIRAT1, RMDN2, ENSG00000235848, CYP1B1-AS1, CYP1B1, ATL2, AC016995.1, SRSF7, GEMIN6,
DHX57, MORN2, SOS1, MAP4K3, ENSG00000227028, AC009413.2, COX7A2L, MTA3, HAAO, ENSG00000288886, LINC01819, LOC107985876, AC010883.3, ZFP36L2, AC010883.1, ENSG00000252804, RN7SL531P, THADA, DYNC2LI1, LRPPRC, ENSG00000288707, PPM1B, ENSG00000273106, ENSG00000285542, PREPL,
CAMKMT, SIX3, SIX3-AS1, LOC124907760, SRBD1, PRKCE, RHOQ, ATP6V1E2, CRIPT, PIGF, SOCS5, ENSG00000222005, TTC7A, MCFD2, STPG4, CALM2, MSH2, FBXO11, LOC100506235, FOXN2, LOC105374593, STON1, LOC105369165, CHAC2, ERLEC1,
ENSG00000115239, AC008280.3, ACYP2, ENSG00000289065, AC092839.2, SPTBN1, ENSG00000289627, EML6, RTN4, RPS27A, CLHC1, MTIF2, PRORSD1P, CFAP36, VRK2, AC068193.1, ENSG00000228590, BCL11A, PAPOLG, REL, REL-DT, ENSG00000237522, RNA5SP95, PUS10, PEX13,
SANBR, AHSA2P, USP34, USP34-DT, XPO1, LOC107985767, ENSG00000289855, FAM161A, ENSG00000289247, CCT4, COMMD1, B3GNT2, EHBP1, UGP2, ENSG00000289943, ENSG00000251775, VPS54, PELI1, LINC00309, ENSG00000270354, LGALSL, ENSG00000223935, LINC01805, LINC02579, ENSG00000226756,
SERTAD2, ENSG00000288986, LINC01800, LINC02245, SLC1A4, LINC02576, CEP68, ACTR2, ENSG00000273763, SPRED2, LOC105369167, ENSG00000237979, VTRNA2-2P, ETAA1, LINC01829, PNO1, DNAAF10, PPP3R1, PLEK, ENSG00000203395, FBXO48, ARHGAP25, ANTXR1, NFU1, ENSG00000229948,
AAK1, ANXA4, SMANTIS, GMCL1, PCBP1-AS1, PCBP1, AC016700.3, C2orf42, TIA1, SNRPG, TGFA-IT1, ATP6V1B1-AS1, TEX261, LOC105374796, ENSG00000258881, AC007881.2, NAGK, AC007881.3, AC007881.4, MCEE, MPHOSPH10, PAIP2B, ZNF638, RNU6-105P, EXOC6B,
EMX1, AC012366.1, SFXN5, RAB11FIP5, AC010913.1, SMYD5, CCT7, FBXO41, EGR4, ALMS1, ENSG00000285068, ENSG00000287250, STAMBP, DGUOK-AS1, MTHFD2, AC073263.2, DCTN1, AC005041.4, C2orf81, WBP1, MOGS, AC005041.5, MRPL53, PCGF1, TLX2,
AUP1, HTRA2, DOK1, LOXL3, HK2, HK2-DT, LINC01291, GAPDHP57, EVA1A-AS, GCFC2, AC005034.6, AC110614.1, ENSG00000200488, AC106874.1, SUCLG1, ENSG00000289076, ENSG00000213400, ENSG00000186854, TMSB10, ENSG00000290085, KCMF1, TGOLN2, ENSG00000290110, AC062037.3, MAT2A,
PARTICL, GGCX, VAMP8, SFTPB, RNU1-38P, ST3GAL5, IMMT, AC009309.1, LOC124900517, KDM3A, CHMP3, RNF103, RNU2-63P, LOC105374852, KRCC1, EIF2AK3, EIF2AK3-DT, RPIA, ENSG00000290104, IGKV5-2, ENSG00000288960, ZNF514, ZNF2, ENSG00000289685, ZNF892,
ENSG00000289370, FAHD2A, AC012307.1, STARD7, ENSG00000204685, SNRNP200, AC021188.1, ITPRIPL1, NCAPH, ARID5A, ANKRD39, COX5B, RNU7-96P, TMEM131, VWA3B, INPP4A, UNC50, COA5, YWHAQP5, LINC02611, TSGA10, LIPT1, ENSG00000273155, TXNDC9, EIF5B,
AFF3, AC092667.1, CHST10, PDCL3, ENSG00000230140, RPL31, AC016738.1, SNORD89, RNF149, MIR5696, IL1R2, IL33R, IL18R1, IL18RAP, AC007278.1, SLC67A2, TMEM182, LINC01159, TGFBRAP1, TSLIG2, ENSG00000272994, AC108058.1, ENSG00000290119, ENSG00000235522, UXS1,
LIMS1, GCC2-AS1, CCDC138, SEPTIN10, SOWAHC, NPHP1, BUB1, LOC105373554, ACOXL-AS1, AC108463.2, AC017002.6, ANAPC1, RN7SL297P, TMEM87B, AC093675.1, AC093675.2, ENSG00000278962, ZC3H8, TTL, POLR1B, SLC20A1, ENSG00000237753, CKAP2L, IL36G, ENSG00000232090,
PSD4, ENSG00000234174, ACTR3, AC110769.2, LOC124906194, CCDC93, ENSG00000279227, INSIG2, ENSG00000226856, TMEM37, PTPN4, EPB41L5, TMEM185B, RNU4ATAC, ENSG00000265451, CLASP1, NIFK-AS1, NIFK, ENSG00000235491, GYPC, AC012508.1, AC012508.2, LOC105373604, MAP3K2, MAP3K2-DT,
AC010976.1, IWS1, LIMS2, SFT2D3, WDR33, POLR2D, UGGT1, ENSG00000289982, ENSG00000289374, SMPD4, MZT2B, NOC2LP1, VMA22, IMP4, LINC03124, MGAT5, MIR3679, RNA5SP104, TMEM163, ENSG00000287463, CCNT2, ENSG00000224043, RAB3GAP1, G3BP1P1, MIR128-1,
UBXN4, LCT-AS1, MCM6, DARS1, DARS1-AS1, CXCR4, ENSG00000289974, SPOPL, ENSG00000228043, ARHGAP15, QTMAN, ZEB2, ZEB2-AS1, ENSG00000275372, OTX2P2, ACVR2A, ORC4, MBD5, EPC2, LYPD6B, LYPD6, LOC105373682, RBM43, MIR4773-1, MIR4773-2,
ARL5A, CACNB4, STAM2, AC079790.2, FMNL2, ARL6IP6, PRPF40A, NR4A2, CYTIP, PKP4, CCDC148, MIR6888, WDSUB1, BAZ2B, BAZ2B-AS1, MARCHF7, AC009961.1, CD302, AC009961.4, LY75, LY75-CD302, LINC02478, RBMS1, MIR4785, TANK,
DPP4, IFIH1, GCA, RNA5SP111, GALNT3, AC009495.3, SCN9A, CERS6, MIR4774, DHRS9, PPIG, ENSG00000213160, MYO3B, LINC01124, GAD1, AC007405.2, GORASP2, TLK1, DCAF17, METTL8, CYBRD1, DYNC1I2, SLC25A12, HAT1, DLX2,
DLX2-DT, ENSG00000232788, PDK1, ENSG00000225205, MAP3K20, LOC100289479, CDCA7, SP3, AC016737.2, LINC01960, ENSG00000280414, CIRSR, SCRN3, GPR155, ENSG00000226853, WIPF1, CHRNA1, LNPK, ENSG00000237380, AC009336.1, MTX2, NRAL, AC074286.1, HNRNPA3, AC079305.3,
MIR4444-1, NFE2L2, AC079305.1, MIR6512, AGPS, AGPS-DT, IFT70A, RBM45, CHROMR, PRKRA, PJVK, FKBP7, PLEKHA3, ENSG00000237298, AC010680.5, CCDC141, UBE2E3, ENSG00000236153, ENSG00000234663, MIR4437, ENSG00000289389, ITGA4, ITPRID2, RNA5SP113, DUSP19,
NUP35, ENSG00000213120, AC093639.2, ZNF804A, LOC105373780, FSIP2, ENSG00000226747, ENSG00000231739, MIR1245A, MIR1245B, AC133106.1, WDR75, ENSG00000288866, ASNSD1, ASDURF, ENSG00000286165, ANKAR, PMS1, ORMDL1, AKAP19, INPP1, MFSD6, NEMP2, NEMP2-DT, NAB1,
AC006460.2, AC006460.1, GLS, AC067945.2, STAT4-AS1, STAT4, NABP1, ENSG00000288900, ENSG00000233766, STK17B, HECW2, PGAP1, ANKRD44, ANKRD44-IT1, ENSG00000213104, SF3B1, MOB4, LINC01923, FTCDNL1, C2orf69, LOC101927687, TYW5, MAIP1, SGO2, BZW1,
BZW1-AS1, CFLAR, CFLAR-AS1, CASP10, MTND5P25, CASP8, TMEM237, AC007279.2, ALS2, SNORD70B, ICA1L, CARF, WDR12, CYP20A1, ENSG00000289294, RAPH1, CD28, NRP2, PPIAP68, ENSG00000227946, ADAM23, AC010731.2, AC008269.1, KLF7, MIR7845,
AC007879.2, ENSG00000229647, METTL21A, CCNYL1, AC083900.1, PLEKHM3, LOC105373854, IDH1, IDH1-AS1, PIKFYVE, RPE, KANSL1L, AC006994.2, LINC01878, AC108066.1, AC093865.1, AC079610.1, BARD1, SNHG31, ABCA12, FN1, ENSG00000230695, PECR, TMEM169, XRCC5,
RPL37A, RPL37A-DT, ENSG00000233143, RUFY4, CXCR1, AC021016.2, AAMP, PNKD, TMBIM1, CATIP-AS1, ENSG00000288819, CTDSP1, AC021016.3, USP37, CNOT9, BCS1L, ZNF142, RNF25, STK36, TTLL4, AC009974.2, NHEJ1, STK16, GLB1L, TUBA4A,
TUBA4B, DNAJB2, STK11IP, LOC105373888, ENSG00000231802, EPHA4, AC079834.2, RNF228, CT75, SGPP2, ACSL3, SCG2, WDFY1, ENSG00000286239, DOCK10, RHBDD1, ENSG00000290086, COL4A4, COL4A3, MFF, MFF-DT, SCYGR1, AGFG1, MIR5703, SCYGR10,
CCL20, SPHKAP, ENSG00000290097, TRIP12, SLC16A14, SP140L, RN7SL834P, ENSG00000289157, RNU6-268P, ITM2C, ENSG00000230385, AC012507.3, GPR55, ENSG00000235013, HTR2B, ARMC9, MIR4777, B3GNT7, NUCLEOLIN, ENSG00000283312, LINC00471, ENSG00000277986, MIR1244-1, COPS7B, PDE6D,
EIF4E2, TIGD1, MIR5001, ENSG00000237126, GIGYF2, RNU6-107P, LOC101928881, INPP5D, ATG16L1, DGKD, AC013726.1, PPFIA1P1, USP40, RPL17P11, AC097713.1, ARL4C, AC093915.1, DRC11, ACKR3, COPS8, COPS8-DT, AC112721.2, RAMP1, LOC124900521, ESPNL,
ILKAP, PER2, ENSG00000283635, ASB1, AC016999.1, HDAC4, HDAC4-AS1, ANKMY1, RNPEPL1, GPR35, ENSG00000219159, AC093585.1, PPP1R7, PASK, HDLBP, SEPTIN2, DTYMK, ING5, D2HGDH, AC114730.1, ENSG00000235151, ENSG00000233806, ENSG00000289556, ZCCHC3, TRIB3,
RBCK1, TBC1D20, CSNK2A1, SCRT2, ENSG00000270299, FAM110A, AL110114.1, SNPH, SDCBP2, SDCBP2-AS1, NSFL1C, SIRPB1, ENSG00000260861, SIRPG-AS1, SIRPG, RN7SL561P, ENSG00000234282, ENSG00000226644, ENSG00000286022, AL121899.4, SNRPB, NOP56, MIR1292, PCED1A, VPS16,
MRPS26, ITPA, ENSG00000289494, LOC124904983, ATRN, CDC25B, CENPB, AP5S1, AL133396.2, RASSF2, AL121890.3, TMEM230, PCNA, CDS2, AL121757.2, RPS18P1, GPCPD1, SHLD1, CRLS1, MCM8-AS1, TMX4, ENSG00000229766, SNAP25, RPL23AP6, MKKS

Transcription factor: RUNX3 (RUNX family transcription factor 3)
